C1QBP
Homo sapiens, Enrichr library BioPlex 2017

Set type: proteins that physically interact with the named protein or belong to its complex
Resource: http://bioplex.hms.harvard.edu/

Genes (38):
- RPL28 (ribosomal protein L28)
- FOXD4 (forkhead box D4)
- FBL (fibrillarin rRNA 2'-O-methyltransferase)
- ZNF707 (zinc finger protein 707)
- ZRSR2 (zinc finger CCCH-type, RNA binding motif and serine/arginine rich 2)
- NEUROG3 (neurogenin 3)
- PDGFB (platelet derived growth factor subunit B)
- BEND7 (BEN domain containing 7)
- GTF3C2 (general transcription factor IIIC subunit 2)
- ZNF524 (zinc finger protein 524)
- LLGL2 (LLGL scribble cell polarity complex component 2)
- E4F1 (E4F transcription factor 1)
- CHCHD10 (coiled-coil-helix-coiled-coil-helix domain containing 10)
- GNAS (GNAS complex locus)
- MAGEB4 (MAGE family member B4)
- NOL9 (nucleolar protein 9)
- MAGEB10 (MAGE family member B10)
- CHST8 (carbohydrate sulfotransferase 8)
- RRS1 (regulator of ribosome synthesis 1)
- OSM (oncostatin M)
- NOP53 (NOP53 ribosome biogenesis factor)
- RPL18 (ribosomal protein L18)
- JPH4 (junctophilin 4)
- CLEC3A (C-type lectin domain family 3 member A)
- BHLHA15 (basic helix-loop-helix family member a15)
- TNFRSF13B (TNF receptor superfamily member 13B)
- RPL15 (ribosomal protein L15)
- NPM2 (nucleophosmin/nucleoplasmin 2)
- MAGED2 (MAGE family member D2)
- RSPO1 (R-spondin 1)
- LUC7L (LUC7 like)
- RPS2 (ribosomal protein S2)
- EEF1D (eukaryotic translation elongation factor 1 delta)
- U2AF2 (U2 small nuclear RNA auxiliary factor 2)
- LUC7L2 (LUC7 like 2, pre-mRNA splicing factor)
- PRR20E (proline rich 20E)
- RSRP1 (arginine and serine rich protein 1)
- VTN (vitronectin)
